Structure: caudal tuberculum
Species: Danio rerio
Database: Alliance of Genome Resources curated wild-type expression
Description: Brain structure which is part of the diencephalon and is larger than the dorsal thalamus and ventral thalamus. From Neuroanatomy of the Zebrafish Brain.
Identifier: ZFA:0000633
Synonyms: posterior tubercle; posterior tuberculum
Parent terms: is a anatomical entity; is a multi-tissue structure; part of diencephalon
Child terms with annotated genes: torus lateralis (41); caudal thalamic nucleus (7); corpus mamillare (70); nucleus subglomerulosis (2); periventricular nucleus of caudal tuberculum (76); tertiary gustatory nucleus (3); paraventricular organ (31); caudal tuberal nucleus (54); preglomerular nucleus (58); intermediate nucleus (2)
Aspect: zebrafish anatomy

Genes expressed here (127):
- her15.1 (hairy and enhancer of split-related 15, tandem duplicate 1): (Larval:Protruding-mouth, RNA in situ) PMID:21688347
- arhgap19 (Rho GTPase activating protein 19): (Hatching:Long-pec, RNA in situ) PMID:41086021
- emx3 (empty spiracles homeobox 3): (Pharyngula:Prim-5, RNA in situ) PMID:11566855
- pcna (proliferating cell nuclear antigen): (Juvenile:Days 45-89, RNA in situ) PMID:19723591
- lmx1bb (LIM homeobox transcription factor 1, beta b): (Hatching:Long-pec, RNA in situ) PMID:18053265
- nkx2-1 (NK2 homeobox 1): (Hatching:Long-pec, RNA in situ) PMID:27317806; (Hatching:Long-pec, RNA in situ) PMID:25520628
- sema3gb (sema domain, immunoglobulin domain (Ig), short basic domain, secreted, (semaphorin) 3Gb): (Pharyngula:Prim-25, RNA in situ) PMID:17879313
- htr1d (5-hydroxytryptamine receptor 1D): (Larval:Protruding-mouth, RNA in situ) PMID:18839395
- id2a (inhibitor of DNA binding 2a): (Hatching:Long-pec, RNA in situ) PMID:16252281
- sim1a (SIM bHLH transcription factor 1a): (Pharyngula:Prim-15, RNA in situ) PMID:21148001; (Pharyngula:Prim-15, RNA in situ) PMID:19253397; 7 more
- prox1a (prospero homeobox 1a): (Pharyngula:Prim-25, RNA in situ) PMID:18331627; (Pharyngula:Prim-25, RNA in situ) PMID:20060621
- htr2cl1 (5-hydroxytryptamine (serotonin) receptor 2C, G protein-coupled-like 1): (Hatching:Long-pec, RNA in situ) PMID:22521866
- gad1a (glutamate decarboxylase 1a): (Pharyngula:Prim-25, RNA in situ) PMID:35769333; (Hatching:Long-pec, RNA in situ) PMID:34650032
- pitx3 (paired-like homeodomain 3): (Hatching:Long-pec, RNA in situ) PMID:18053265
- cadm3 (cell adhesion molecule 3): (Hatching:Long-pec, RNA in situ) PMID:18095341
- pcdh17 (protocadherin 17): (Larval:Day 5, RNA in situ) PMID:19449025
- opn4a (opsin 4a (melanopsin)): (Larval:Protruding-mouth, RNA in situ) PMID:23000151
- ddc (dopa decarboxylase): (Pharyngula:Prim-5, RNA in situ) PMID:19439422
- cart2 (cocaine- and amphetamine-regulated transcript 2): (Hatching:Long-pec, RNA in situ) PMID:22700585
- cdnf (cerebral dopamine neurotrophic factor): (Larval:Days 7-13, RNA in situ) PMID:32631936
- cabp7a (calcium binding protein 7a): (Larval:Day 5, RNA in situ) PMID:23341937
- pth2 (parathyroid hormone 2): (Hatching:Long-pec, RNA in situ) PMID:21880859; (Larval:Protruding-mouth, RNA in situ) PMID:21880859
- lhx5 (LIM homeobox 5): (Pharyngula:Prim-5, RNA in situ) PMID:17164418
- fabp7a (fatty acid binding protein 7, brain, a): (Pharyngula:Prim-5, RNA in situ) PMID:21061380; (Pharyngula:Prim-15, RNA in situ) PMID:21061380
- vwc2 (von Willebrand factor C domain containing 2): (Hatching:Long-pec, RNA in situ) PMID:28448525; (Pharyngula:Prim-25, RNA in situ) PMID:28448525
- grm7p: (Larval:Day 5, RNA in situ) PMID:23047810
- hcrtr2 (hypocretin receptor 2): (Hatching:Long-pec, RNA in situ) PMID:17941721
- adgrl3.1 (adhesion G protein-coupled receptor L3.1): (Pharyngula:Prim-15, RNA in situ) PMID:22508465
- syn3 (synapsin III): (Pharyngula:Prim-15, RNA in situ) PMID:25239370
- gabra4 (gamma-aminobutyric acid type A receptor subunit alpha4): (Larval:Day 4, RNA in situ) PMID:29702678
- pink1 (PTEN induced kinase 1): (Adult, immunohistochemistry) PMID:20600915; (Adult, immunohistochemistry) PMID:18701682
- nes (nestin): (Larval:Days 21-29, RNA in situ) PMID:17651502
- barhl1b (BarH like homeobox 1b): (Segmentation:10-13 somites, RNA in situ) PMID:16448861; (Hatching:Long-pec, RNA in situ) PMID:16448861; 2 more
- id3 (inhibitor of DNA binding 3): (Pharyngula:Prim-25, RNA in situ) PMID:21061380; (Hatching:Long-pec, RNA in situ) PMID:21061380; 10 more
- sema3c (sema domain, immunoglobulin domain (Ig), short basic domain, secreted, (semaphorin) 3C): (Pharyngula:Prim-25, RNA in situ) PMID:17879313; (Pharyngula:High-pec, RNA in situ) PMID:17879313; 1 more
- rxfp3.2b (relaxin family peptide receptor 3.2b): (Larval:Day 4, RNA in situ) PMID:24147554
- nkx2.4b (NK2 homeobox 4b): (Hatching:Long-pec, RNA in situ) PMID:25520628
- arxa (aristaless related homeobox a): (Larval:Protruding-mouth, RNA in situ) PMID:26337422; (Larval:Day 5, RNA in situ) PMID:24127437; 1 more
- rax (retina and anterior neural fold homeobox): (Adult, immunohistochemistry) PMID:33758225
- cadm1b (cell adhesion molecule 1b): (Hatching:Long-pec, RNA in situ) PMID:18095341
- slc2a3a (solute carrier family 2 member 3a): (Adult, RNA in situ) PMID:31507372; (Larval:Day 5, RNA in situ) PMID:31507372
- rxfp2l (relaxin family peptide receptor 2, like): (Larval:Protruding-mouth, RNA in situ) PMID:26173401
- grm1a (glutamate metabotropic receptor 1a): (Larval:Day 5, RNA in situ) PMID:23047810
- sema3aa (sema domain, immunoglobulin domain (Ig), short basic domain, secreted, (semaphorin) 3Aa): (Larval:Protruding-mouth, RNA in situ) PMID:17879313; (Hatching:Long-pec, RNA in situ) PMID:17879313; 1 more
- grm8b (glutamate metabotropic receptor 8b): (Larval:Day 5, RNA in situ) PMID:23047810; (Larval:Protruding-mouth, RNA in situ) PMID:23047810
- gfod2 (Gfo/Idh/MocA-like oxidoreductase domain containing 2): (Adult, RNA in situ) PMID:32197942
- pcp4a (Purkinje cell protein 4a): (Juvenile:Days 30-44, RNA in situ) PMID:16506201; (Larval:Days 14-20, RNA in situ) PMID:16506201
- dlx5a (distal-less homeobox 5a): (Larval:Day 5, RNA in situ) PMID:24127437
- adcyap1r1b (ADCYAP receptor type Ib): (Hatching:Long-pec, RNA in situ) PMID:18003738; (Pharyngula:High-pec, RNA in situ) PMID:18003738; 1 more
- grm5b (glutamate metabotropic receptor 5b): (Adult, RNA in situ) PMID:23047810; (Larval:Day 5, RNA in situ) PMID:23047810
- pdzrn3b (PDZ domain containing RING finger 3b): (Pharyngula:Prim-15, RNA in situ) PMID:22252497; (Hatching:Long-pec, RNA in situ) PMID:22252497
- foxp2 (forkhead box P2): (Adult, RNA in situ) PMID:16525940; (Hatching:Long-pec, RNA in situ) PMID:34650032; 1 more
- neurog1 (neurogenin 1): (Hatching:Long-pec, RNA in situ) PMID:21061380; (Pharyngula:Prim-5, RNA in situ) PMID:21061380; 4 more
- cnr1 (cannabinoid receptor 1): (Adult, RNA in situ) PMID:16368195; (Larval:Day 4, RNA in situ) PMID:16368195
- th (tyrosine hydroxylase): (Larval:Day 4, RNA in situ) PMID:19603179; (Juvenile:Days 30-44, RNA in situ) PMID:20017209; 48 more
- nlgn4xa (neuroligin 4 X-linked a): (Hatching:Long-pec, RNA in situ) PMID:20063411
- bdnf (brain derived neurotrophic factor): (Adult, RNA in situ) PMID:30765816; (Hatching:Long-pec, RNA in situ) PMID:24588510; 3 more
- ndel1a (nudE neurodevelopment protein 1-like 1a): (Larval:Protruding-mouth, RNA in situ) PMID:17482883
- kcnt2b (potassium sodium-activated channel subfamily T member 2b): (Larval:Protruding-mouth, RNA in situ) PMID:33728688; (Hatching:Long-pec, RNA in situ) PMID:33728688
- nxph1 (neurexophilin 1): (Larval:Protruding-mouth, RNA in situ) PMID:21688347
- etv5b (ETS variant transcription factor 5b): (Hatching:Long-pec, RNA in situ) PMID:23250211; (Pharyngula:Prim-15, RNA in situ) PMID:23250211; 1 more
- grm2b (glutamate metabotropic receptor 2b): (Larval:Day 5, RNA in situ) PMID:23047810
- barhl2 (BarH like homeobox 2): (Pharyngula:Prim-5, RNA in situ) PMID:16448861; (Segmentation:10-13 somites, RNA in situ) PMID:16448861
- nkx2.4a (NK2 homeobox 4a): (Hatching:Long-pec, RNA in situ) PMID:25520628; (Larval:Protruding-mouth, RNA in situ) PMID:25520628; 1 more
- grm3 (glutamate metabotropic receptor 3): (Larval:Day 5, RNA in situ) PMID:23047810
- th2 (tyrosine hydroxylase 2): (Adult, RNA in situ) PMID:20123022
- stmn4 (stathmin-like 4): (Pharyngula:Prim-25, RNA in situ) PMID:21061380; (Pharyngula:Prim-5, RNA in situ) PMID:21061380; 3 more
- spon1b (spondin 1b): (Adult, RNA in situ) PMID:22768035
- grm8a (glutamate metabotropic receptor 8a): (Larval:Day 5, RNA in situ) PMID:23047810; (Pharyngula:Prim-15, RNA in situ) PMID:35769333; 1 more
- sema3ga (sema domain, immunoglobulin domain (Ig), short basic domain, secreted, (semaphorin) 3Ga): (Pharyngula:Prim-25, RNA in situ) PMID:17879313; (Larval:Protruding-mouth, RNA in situ) PMID:17879313; 1 more
- septin5b (septin 5b): (Larval:Day 4, RNA in situ) PMID:28261064
- oprk1 (opioid receptor, kappa 1): (Adult, RNA in situ) PMID:16842913
- dld (deltaD): (Pharyngula:Prim-5, RNA in situ) PMID:21148001
- lhx6a (LIM homeobox 6a): (Hatching:Long-pec, RNA in situ) PMID:25520628
- klf7a (KLF transcription factor 7a): (Pharyngula:Prim-15, RNA in situ) PMID:21061380; (Pharyngula:Prim-5, RNA in situ) PMID:21061380
- sim1b (SIM bHLH transcription factor 1b): (Hatching:Long-pec, RNA in situ) PMID:19234064; (Larval:Protruding-mouth, RNA in situ) PMID:19234064
- ucn1 (urocortin 1): (Larval:Protruding-mouth, RNA in situ) PMID:20533356
- rad21a (RAD21 cohesin complex component a): (Juvenile:Days 45-89, RNA in situ) PMID:19723591
- dlx2a (distal-less homeobox 2a): (Hatching:Long-pec, RNA in situ) PMID:17912740
- nos1 (nitric oxide synthase 1 (neuronal)): (Adult, RNA in situ) PMID:28951000; (Larval:Protruding-mouth, RNA in situ) PMID:32581684
- celsr1b (cadherin EGF LAG seven-pass G-type receptor 1b): (Juvenile:Days 30-44, RNA in situ) PMID:35213071; (Adult, RNA in situ) PMID:35213071
- degs1 (delta 4-desaturase, sphingolipid 1): (Larval:Day 5, RNA in situ) PMID:30620337
- plxna2 (plexin A2): (Hatching:Pec-fin, RNA in situ) PMID:29107805
- olig2 (oligodendrocyte lineage transcription factor 2): (Segmentation:14-19 somites, RNA in situ) PMID:19253397; (Pharyngula:Prim-5, RNA in situ) PMID:21148001; 6 more
- ntsr1 (neurotensin receptor 1 (high affinity)): (Hatching:Long-pec, RNA in situ) PMID:25421126; (Pharyngula:Prim-5, RNA in situ) PMID:25421126; 1 more
- creb1a (cAMP responsive element binding protein 1a): (Adult, immunohistochemistry) PMID:17531969
- adcyap1b (adenylate cyclase activating polypeptide 1b): (Pharyngula:Prim-25, RNA in situ) PMID:18003738; (Hatching:Long-pec, RNA in situ) PMID:18003738
- itgav (integrin subunit alpha V): (Larval:Protruding-mouth, RNA in situ) PMID:17626277
- bsx (brain specific homeobox): (Larval:Day 4, RNA in situ) PMID:32581684; (Larval:Protruding-mouth, RNA in situ) PMID:32581684
- syn1 (synapsin I): (Larval:Protruding-mouth, RNA in situ) PMID:25239370
- gfod1 (Gfo/Idh/MocA-like oxidoreductase domain containing 1): (Adult, RNA in situ) PMID:32197942
- fkbp5 (FKBP prolyl isomerase 5): (Adult, RNA in situ) PMID:37525888
- sox2 (SRY-box transcription factor 2): (Hatching:Long-pec, RNA in situ) PMID:18053265
- sema6d (semaphorin 6D): (Hatching:Long-pec, RNA in situ) PMID:17897628; (Larval:Protruding-mouth, RNA in situ) PMID:17897628
- septin5a (septin 5a): (Larval:Day 4, RNA in situ) PMID:28261064
- septin12 (septin 12): (Hatching:Long-pec, RNA in situ) PMID:39672481
- otpa (orthopedia homeobox a): (Hatching:Long-pec, RNA in situ) PMID:25478689; (Larval:Day 5, RNA in situ) PMID:24127437; 10 more
- galr2b (galanin receptor 2b): (Larval:Protruding-mouth, RNA in situ) PMID:27315774
- otpb (orthopedia homeobox b): (Hatching:Long-pec, immunohistochemistry) PMID:33758225; (Pharyngula:Prim-15, RNA in situ) PMID:17074092; 13 more
- ntrk2b (neurotrophic tyrosine kinase, receptor, type 2b): (Adult, RNA in situ) PMID:30765816
- prr12b (proline rich 12b): (Hatching:Long-pec, RNA in situ) PMID:38674426
- grm4 (glutamate metabotropic receptor 4): (Larval:Day 5, RNA in situ) PMID:23047810
- rxfp1 (relaxin family peptide receptor 1): (Larval:Protruding-mouth, RNA in situ) PMID:21158758
- crhb (corticotropin releasing hormone b): (Larval:Protruding-mouth, RNA in situ) PMID:32581684; (Pharyngula:Prim-25, RNA in situ) PMID:17912740; 11 more
- slc6a3 (solute carrier family 6 member 3): (Pharyngula:Prim-15, RNA in situ) PMID:21061380; (Pharyngula:Prim-25, RNA in situ) PMID:18638558; 6 more
- adcyap1a (adenylate cyclase activating polypeptide 1a): (Adult, immunohistochemistry) PMID:19235874
- gad1b (glutamate decarboxylase 1b): (Hatching:Long-pec, RNA in situ) PMID:17941721
- ebf2 (EBF transcription factor 2): (Pharyngula:Prim-15, RNA in situ) PMID:21061380; (Segmentation:14-19 somites, RNA in situ) PMID:21061380; 4 more
- plxna4 (plexin A4): (Hatching:Long-pec, RNA in situ) PMID:29107805
- cadm1a (cell adhesion molecule 1a): (Hatching:Long-pec, RNA in situ) PMID:18095341
- cadm2b (cell adhesion molecule 2b): (Hatching:Long-pec, RNA in situ) PMID:18095341
- cadm4 (cell adhesion molecule 4): (Hatching:Long-pec, RNA in situ) PMID:18095341
- chata (choline O-acetyltransferase a): (Hatching:Long-pec, RNA in situ) PMID:17941721
- dmbx1a (diencephalon/mesencephalon homeobox 1a): (Hatching:Long-pec, RNA in situ) PMID:16733737
- itgb3b (integrin subunit beta 3b): (Larval:Day 5, RNA in situ) PMID:17626277
- grm2a (glutamate metabotropic receptor 2a): (Larval:Day 5, RNA in situ) PMID:23047810
- slc6a4a (solute carrier family 6 member 4a): (Larval:Protruding-mouth, RNA in situ) PMID:30765816; (Adult, RNA in situ) PMID:34881779
- dlb (deltaB): (Pharyngula:Prim-5, RNA in situ) PMID:21148001
- nr4a2a (nuclear receptor subfamily 4, group A, member 2a): (Larval:Protruding-mouth, RNA in situ) PMID:18822380; (Hatching:Long-pec, RNA in situ) PMID:18053265
- cadm2a (cell adhesion molecule 2a): (Hatching:Long-pec, RNA in situ) PMID:18095341
- dla (deltaA): (Pharyngula:Prim-5, RNA in situ) PMID:21148001
- tcf4 (transcription factor 4): (Hatching:Long-pec, RNA in situ) PMID:17478476; (Larval:Protruding-mouth, RNA in situ) PMID:17478476
- nr4a2b (nuclear receptor subfamily 4, group A, member 2b): (Pharyngula:Prim-25, RNA in situ) PMID:18638558; (Pharyngula:Prim-15, RNA in situ) PMID:18822380; 8 more
- ebf3a (EBF transcription factor 3a): (Pharyngula:Prim-15, RNA in situ) PMID:21061380; (Hatching:Long-pec, RNA in situ) PMID:21061380; 3 more
- plxna3 (plexin A3): (Hatching:Long-pec, RNA in situ) PMID:29107805
- her4.2 (hairy-related 4, tandem duplicate 2): (Larval:Protruding-mouth, RNA in situ) PMID:21688347
- sema3fa (sema domain, immunoglobulin domain (Ig), short basic domain, secreted, (semaphorin) 3Fa): (Hatching:Long-pec, RNA in situ) PMID:17879313; (Hatching:Pec-fin, RNA in situ) PMID:17879313; 1 more

Further genes annotated to more specific terms (125):
- opn6a (opsin 6, group member a)
- opn8c (opsin 8, group member c)
- mchr1a (melanin-concentrating hormone receptor 1a)
- maoa (monoamine oxidase a)
- fezf2 (FEZ family zinc finger 2)
- adipor2 (adiponectin receptor 2)
- or30bt1 (odorant receptor family 30, subfamily BT, member 1)
- tafa2
- prkcg (protein kinase C, gamma)
- fdx1 (ferredoxin 1)
- pgr (progesterone receptor)
- mtbl (metallothionein-B-like)
- opn7b (opsin 7, group member b)
- hcrt (hypocretin neuropeptide precursor)
- pmchl (pro-melanin-concentrating hormone, like)
- pmch (pro-melanin-concentrating hormone)
- prr12a (proline rich 12a)
- cdh6 (cadherin 6)
- tac1 (tachykinin precursor 1)
- setd5 (SET domain containing 5)
- opn7c (opsin 7, group member c)
- opn8a (opsin 8, group member a)
- mir34a (microRNA 34a)
- hrh3 (histamine receptor H3)
- nlgn3b (neuroligin 3b)
- slc17a6a (solute carrier family 17 member 6a)
- crhbp (corticotropin releasing hormone binding protein)
- anos1a (anosmin 1a)
- fdx1b (ferredoxin 1b)
- cyp11a1.2 (cytochrome P450 family 11 subfamily A member 1, tandem duplicate 2)
- atxn7 (ataxin 7)
- cyp19a1b (cytochrome P450 family 19 subfamily A member 1b)
- opn9 (opsin 9)
- adipor1b (adiponectin receptor 1b)
- nlgn3a (neuroligin 3a)
- mir92b (microRNA 92b)
- hsd3b2 (hydroxy-delta-5-steroid dehydrogenase, 3 beta- and steroid delta-isomerase 2)
- grm5a (glutamate metabotropic receptor 5a)
- nts (neurotensin)
- nlgn2b (neuroligin 2b)
- slco1c1 (solute carrier organic anion transporter family, member 1C1)
- auts2a (activator of transcription and developmental regulator AUTS2 a)
- ldlra (low density lipoprotein receptor a)
- lrrtm4l1 (leucine rich repeat transmembrane neuronal 4 like 1)
- mtnr1ba (melatonin receptor type 1Ba)
- cyp21a2 (cytochrome P450 family 21 subfamily A member 2)
- pin1 (peptidylprolyl cis/trans isomerase, NIMA-interacting 1)
- adipor1a (adiponectin receptor 1a)
- comta (catechol-O-methyltransferase a)
- ar (androgen receptor)
- kiss2 (kisspeptin 2)
- slc25a27 (solute carrier family 25 member 27)
- ghsrb (growth hormone secretagogue receptor b)
- nlgn2a (neuroligin 2a)
- comtb (catechol-O-methyltransferase b)
- rbfox1 (RNA binding fox-1 homolog 1)
- trh (thyrotropin-releasing hormone)
- kiss1rb (KISS1 receptor b)
- mdka (midkine a)
- opn6b (opsin 6, group member b)
- kiss1ra (KISS1 receptor a)
- drd2a (dopamine receptor D2a)
- dre-mir-222 (microRNA 222)
- xgb (x globin)
- grid2 (glutamate ionotropic receptor delta type subunit 2)
- septin8a (septin 8a)
- nlgn4xb (neuroligin 4 X-linked b)
- mtnr1bb (melatonin receptor 1Bb)
- dre-mir-139 (microRNA 139)
- grm1b (glutamate metabotropic receptor 1b)
- cyp17a2 (cytochrome P450, family 17, subfamily A, polypeptide 2)
- mdkb (midkine b)
- gnaq (G protein subunit alpha q)
- opn7d (opsin 7, group member d)
- or30bu1 (odorant receptor, family 30, subfamily BU, member 1)
- dre-mir-221 (microRNA 221)
- opn7a (opsin 7, group member a)
- mir219.1
- chl1a (cell adhesion molecule L1 like a)
- esr1 (estrogen receptor 1)
- slc6a4b (solute carrier family 6 member 4b)
- pcsk9 (proprotein convertase subtilisin/kexin type 9)
- npb (neuropeptide B)
- id4 (inhibitor of DNA binding 4)
- nlgn1 (neuroligin 1)
- ascl1a (achaete-scute family bHLH transcription factor 1a)
- htr1aa (5-hydroxytryptamine receptor 1A a)
- opn5 (opsin 5)
- prkcbb (protein kinase C, beta b)
- fbrsl1 (fibrosin like 1)
- vip (vasoactive intestinal peptide)
- ghsra (growth hormone secretagogue receptor a)
- ppp1r1b (protein phosphatase 1, regulatory (inhibitor) subunit 1B)
- cyp11a1.1 (cytochrome P450 family 11 subfamily A member 1, tandem duplicate 1)
- foxb1a (forkhead box B1a)
- hsd3b1 (hydroxy-delta-5-steroid dehydrogenase, 3 beta- and steroid delta-isomerase 1)
- gnrh3 (gonadotropin-releasing hormone 3)
- septin8b (septin 8b)
- prune2 (prune homolog 2 with BCH domain)
- lepr (leptin receptor)
- nwk (neuropeptide WK)
- htr1ab (5-hydroxytryptamine receptor 1A b)
- esr2b (estrogen receptor 2b)
- ldlrb (low density lipoprotein receptor b)
- cyp17a1 (cytochrome P450 family 17 subfamily A member 1)
- prkcab (protein kinase C, alpha, b)
- pcdh19 (protocadherin 19)
- col15a1b (collagen, type XV, alpha 1b)
- opn8b (opsin 8, group member b)
- nr1h3 (nuclear receptor subfamily 1, group H, member 3)
- hsd11b2 (hydroxysteroid 11-beta dehydrogenase 2)
- anos1b (anosmin 1b)
- mchr1b (melanin-concentrating hormone receptor 1b)
- mt2 (metallothionein 2)
- zbtb18 (zinc finger and BTB domain containing 18)
- cyp11c1 (cytochrome P450, family 11, subfamily C, polypeptide 1)
- adra2c (adrenoceptor alpha 2C)
- bpifcl (BPI fold containing family C, like)
- prok2 (prokineticin 2)
- kcnk10a (potassium two pore domain channel subfamily K member 10a)
- ascl1b (achaete-scute family bHLH transcription factor 1b)
- tac3a (tachykinin precursor 3a)
- fosab (Fos proto-oncogene, AP-1 transcription factor subunit b)
- dre-mir-153a (microRNA 153a)
- septin3 (septin 3)
